OMA1 (Homo sapiens): relations recorded in curated interaction databases

OMA1 interacts with ABCB8 (IntAct/BioGRID) [PMID 31617661]; ACAD9 (IntAct/BioGRID) [PMID 31617661]; ADCK2 (IntAct/BioGRID) [PMID 31617661]; ADCY8 (BioGRID) [PMID 33961781]; ADCY9 (BioGRID) [PMID 33961781]; AFG3L2 (IntAct/BioGRID) [PMID 31617661]; AIFM1 (IntAct/BioGRID) [PMID 29568061, 31617661, 34079125]; AK2 (IntAct/BioGRID) [PMID 31617661]; AMIGO3 (IntAct/BioGRID) [PMID 28514442, 33961781]; APOO (IntAct/BioGRID) [PMID 31617661, 32877691]; APOOL (IntAct/BioGRID) [PMID 31617661]; ATAD3A (IntAct/BioGRID) [PMID 31617661]; ATAD3B (IntAct/BioGRID) [PMID 31617661]; ATP11A (BioGRID) [PMID 33961781]; ATP1A1 (BioGRID) [PMID 33961781]; ATP1B1 (BioGRID) [PMID 33961781]; ATPAF1 (IntAct/BioGRID) [PMID 31617661]; B4GALT5 (BioGRID) [PMID 33961781]; BZW2 (IntAct/BioGRID) [PMID 28514442, 33961781]; C19orf38 (BioGRID) [PMID 33961781]; C5AR1 (BioGRID) [PMID 33961781]; CBR1 (IntAct/BioGRID) [PMID 31617661]; CCDC142 (BioGRID) [PMID 33961781]; CHCHD3 (IntAct/BioGRID) [PMID 31617661]; CHCHD6 (IntAct/BioGRID) [PMID 31617661].
OMA1 interacts with CKMT1A (IntAct/BioGRID) [PMID 31617661]; CKMT1B (IntAct/BioGRID) [PMID 31617661]; CLPB (IntAct/BioGRID) [PMID 31617661]; CNPPD1 (IntAct/BioGRID) [PMID 28514442, 33961781]; COA3 (IntAct) [PMID 23260140]; COA7 (IntAct/BioGRID) [PMID 31617661]; COX15 (IntAct/BioGRID) [PMID 31617661]; COX4I1 (IntAct/BioGRID) [PMID 29568061, 31617661]; COX5A (IntAct/BioGRID) [PMID 31617661]; COX5B (IntAct/BioGRID) [PMID 31617661]; COX6C (IntAct/BioGRID) [PMID 31617661]; CPOX (IntAct/BioGRID) [PMID 31617661]; CYC1 (IntAct/BioGRID) [PMID 31617661]; CYCS (IntAct/BioGRID) [PMID 31617661]; DNAH17 (BioGRID) [PMID 33961781]; DNAJC11 (IntAct/BioGRID) [PMID 31617661]; ECSIT (IntAct/BioGRID) [PMID 31617661]; EDEM1 (BioGRID) [PMID 33961781]; EDEM2 (IntAct/BioGRID) [PMID 28514442, 33961781]; EMC1 (BioGRID) [PMID 27342126]; ENDOG (IntAct/BioGRID) [PMID 31617661]; ERP44 (IntAct/BioGRID) [PMID 31617661]; FAM136A (IntAct/BioGRID) [PMID 31617661]; FAM162A (IntAct/BioGRID) [PMID 31617661]; FAM8A1 (IntAct/BioGRID) [PMID 28514442, 33961781].
OMA1 interacts with FANCC (BioGRID) [PMID 33961781]; GCGR (BioGRID) [PMID 33961781]; GPD2 (IntAct/BioGRID) [PMID 31617661]; GXYLT1 (IntAct/BioGRID) [PMID 28514442, 33961781]; HAX1 (IntAct/BioGRID) [PMID 31617661]; HCCS (IntAct/BioGRID) [PMID 31617661]; IARS2 (IntAct/BioGRID) [PMID 31617661]; IFNA8 (IntAct/BioGRID) [PMID 26186194, 28514442, 33961781]; IFNGR2 (BioGRID) [PMID 33961781]; IMMP1L (IntAct/BioGRID) [PMID 31617661]; IMMP2L (IntAct/BioGRID) [PMID 31617661]; IMMT (IntAct/BioGRID) [PMID 31617661]; IRGC (IntAct/BioGRID) [PMID 28514442, 33961781]; KCNK18 (BioGRID) [PMID 33961781]; KLRC1 (BioGRID) [PMID 33961781]; KRT81 (BioGRID) [PMID 33961781]; KRT86 (BioGRID) [PMID 33961781]; KRTAP19-7 (BioGRID) [PMID 33961781]; KRTAP6-1 (BioGRID) [PMID 33961781]; LACTB (IntAct/BioGRID) [PMID 31617661]; LETM1 (IntAct/BioGRID) [PMID 31617661]; MCM3 (IntAct/BioGRID) [PMID 31617661]; MICU1 (IntAct/BioGRID) [PMID 31617661]; MICU2 (IntAct/BioGRID) [PMID 31617661]; MIX23 (IntAct/BioGRID) [PMID 31617661].
OMA1 interacts with MT-ND4 (IntAct/BioGRID) [PMID 31617661]; MTX1 (IntAct/BioGRID) [PMID 31617661]; MTX2 (IntAct/BioGRID) [PMID 31617661]; NCR3LG1 (IntAct/BioGRID) [PMID 28514442, 33961781]; NDUFA12 (IntAct/BioGRID) [PMID 31617661]; NDUFA8 (IntAct/BioGRID) [PMID 31617661]; NDUFAF4 (IntAct/BioGRID) [PMID 31617661]; NDUFB10 (IntAct/BioGRID) [PMID 31617661]; NDUFB11 (IntAct) [PMID 31617661]; NDUFB5 (IntAct/BioGRID) [PMID 31617661]; NDUFB9 (IntAct/BioGRID) [PMID 31617661]; NDUFS1 (IntAct/BioGRID) [PMID 31617661]; NDUFS2 (IntAct/BioGRID) [PMID 31617661]; NDUFV2 (IntAct/BioGRID) [PMID 31617661]; NDUFV3 (IntAct/BioGRID) [PMID 31617661]; NRAS (IntAct) [PMID 34591642]; OCIAD1 (IntAct/BioGRID) [PMID 31617661]; OCIAD2 (IntAct/BioGRID) [PMID 31617661]; ODAD2 (BioGRID) [PMID 33961781]; OPA1 (IntAct/BioGRID) [PMID 31617661]; OPRL1 (BioGRID) [PMID 33961781]; P2RX1 (IntAct/BioGRID) [PMID 28514442, 33961781]; PARL (IntAct/BioGRID) [PMID 31617661]; PBXIP1 (BioGRID) [PMID 33961781]; PLGRKT (IntAct/BioGRID) [PMID 31617661].
OMA1 interacts with RNF4 (BioGRID) [PMID 29180619]; RNH1 (IntAct/BioGRID) [PMID 31617661]; SAAL1 (BioGRID) [PMID 33961781]; SAMM50 (IntAct/BioGRID) [PMID 31617661]; SCN3B (IntAct/BioGRID) [PMID 28514442, 33961781]; SCO1 (IntAct/BioGRID) [PMID 31617661]; SFXN1 (IntAct/BioGRID) [PMID 29568061, 34079125]; SIDT2 (BioGRID) [PMID 33961781]; SIL1 (IntAct/BioGRID) [PMID 28514442, 33961781]; SLC15A1 (IntAct/BioGRID) [PMID 28514442, 33961781]; SLC25A12 (IntAct/BioGRID) [PMID 31617661]; SLC25A24 (IntAct/BioGRID) [PMID 31617661]; SLC25A25 (IntAct/BioGRID) [PMID 31617661]; SLC25A51 (BioGRID) [PMID 32877691]; SLC26A4 (BioGRID) [PMID 33961781]; SLC30A9 (IntAct/BioGRID) [PMID 31617661]; SLC39A4 (IntAct/BioGRID) [PMID 26186194, 28514442, 33961781]; SLC4A8 (IntAct/BioGRID) [PMID 28514442, 33961781]; SLC5A4 (BioGRID) [PMID 33961781]; SMIM12 (IntAct) [PMID 31617661]; SYCE3 (IntAct/BioGRID) [PMID 28514442, 33961781]; SYNJ2BP-COX16 (BioGRID) [PMID 31617661]; TBC1D25 (IntAct/BioGRID) [PMID 28514442]; TIMM13 (IntAct/BioGRID) [PMID 31617661]; TIMM8A (IntAct/BioGRID) [PMID 31617661].
OMA1 interacts with TIMMDC1 (IntAct/BioGRID) [PMID 31617661]; TMEM126B (IntAct/BioGRID) [PMID 31617661]; TMEM186 (IntAct/BioGRID) [PMID 31617661]; TMEM9 (BioGRID) [PMID 33961781]; TOMM70 (IntAct/BioGRID) [PMID 31617661]; TOR3A (IntAct/BioGRID) [PMID 26186194, 28514442, 33961781]; TPP1 (IntAct/BioGRID) [PMID 28514442, 33961781]; TTC19 (IntAct/BioGRID) [PMID 31617661]; TTYH1 (BioGRID) [PMID 33961781]; TUBGCP3 (BioGRID) [PMID 33961781]; UGGT1 (IntAct/BioGRID) [PMID 31617661]; USP30 (IntAct/BioGRID) [PMID 31617661]; UST (IntAct/BioGRID) [PMID 28514442]; VAC14 (BioGRID) [PMID 33961781]; YME1L1 (IntAct/BioGRID) [PMID 31617661].